Relations of Homo sapiens SPOCK1 in curated interaction databases, through Pathway Commons

SPOCK1 interacts with AGR2 (BioGRID) [PMID 30575818]; BCL2L13 (IntAct/BioGRID) [PMID 32296183]; CREB3L1 (IntAct/BioGRID) [PMID 32296183]; ELAVL1 (BioGRID) [PMID 19322201]; HNF4A (BIND) [PMID 14988562]; KIF14 (BioGRID) [PMID 31586073]; MMP14 (HPRD) [PMID 12810672]; MMP2 (HPRD) [PMID 12810672]; MMP3 (HPRD) [PMID 12810672]; TGOLN2 (BioGRID) [PMID 35696571]; TNF (IntAct) [PMID 20195357].